Organism: Homo sapiens
Source: Orphanet rare diseases and associated genes

Associated genes (1):
- HPCA (hippocalcin): disease-causing germline mutation(s), PMID:25799108

Disease: Primary dystonia, DYT2 type
A rare isolated dystonia characterized by segmental dystonia that predominantly affects the distal limbs and leads to abnormal posture. This disease has a progressive clinical course and may develop into generalized dystonia but remains mild overall.
Identifier: ORPHA:99657
Parent terms: is a Focal, segmental or multifocal dystonia
